Organism: Homo sapiens
Source: ChEA3 tissue library, ovary
Content: genes co-expressed with the factor in samples of this tissue

Co-expressed genes (300):
CFAP97D1, LST1, FLI1, CD300E, TMCO5B, SBK1, GABRA3, PKNOX2, PNPLA4, MECOM, FNIP2, GABRA2, RPH3A, RREB1, ADCY10P1, RP11-551L14.4, CTD-2526A2.6, RP11-61K20.1, RP11-341G2.3, RPL35AP12, AP000362.1, LL22NC03-23C6.15, RP11-665E10.3, LL22NC03-84E4.13, RP11-822P1.1,
RP11-378N18.1, RP11-790I12.3, RP11-790I12.4, MTCO2P3, AC007115.3, RP5-945F2.1, SCGB1D5P, RP11-700E23.3, RP11-265D19.8, RP5-1051D14.2, RP11-726G23.3, CU104787.1, SNRPGP6, IGLVVII-41-1, RP11-395E19.5, RP11-248E9.4, RP11-129I12.3, RPS29P25, RP11-359P14.3, AC097463.2, MED13P1, RP11-370P15.1, COX6B1P7, IGKV3OR2-5, RPL7AP13,
RP11-5K16.3, IGLV3-15, LL22NC03-84E4.8, RP11-480D4.5, OR1AC1P, OR4R1P, RP4-668E10.3, CTD-2616J11.15, RP11-448N11.3, MTND4LP25, RP11-443C10.3, AF196972.10, IGHVIII-25-1, RP11-121C1.1, RP11-471J7.1, AC087499.8, RP13-34L8.8, RP3-380C13.2, RP13-77O11.12, RP11-368E13.1, RP11-2L13.1, RPP40P1, SS18L2P2, RP11-321E2.11, IGHVIII-26-1,
RP11-358N4.5, RP11-93K22.7, RP11-569H17.1, AC005626.3, IGLVI-42, RFPL4AP7, AC107399.1, IGHVII-49-1, RPL34P29, OR10AK1P, CTD-3073N11.7, TSEN15P3, RP3-354N19.1, RP11-38O14.6, RP11-20I6.1, AC005794.1, RP11-29A2.1, TAAR7P, RP11-89M20.1, RP11-745K9.2, RPS28P1, CTD-2060F24.1, RP11-529A4.5, AC137675.1, RP1-60G11.1,
AP001506.1, RP11-429G17.2, RP11-73B8.3, RP11-567B20.1, AC004866.1, RP11-790L1.3, RP11-408E5.8, RP11-521D12.4, RP11-139F9.1, TOMM22P2, RP11-284L19.1, ZNF736P11Y, KRTAP8-3P, AC027124.3, RP11-960H2.1, RP11-279O22.1, LL22NC03-84E4.11, RP11-1437A8.2, IGHVII-1-1, IGHVIII-67-4, RP6-166C19.22, RP11-1437A8.7, RP11-23E10.7, UBE2V1P10, RP5-1014O16.10,
RP4-655L22.5, RP11-726G23.8, RP11-281H11.2, RP11-453D21.1, AC010518.3, IGHVIII-5-1, LCE3B, RP11-390C19.1, AC053503.2, RP5-1193P9.2, RP11-598G2.1, RP4-562D20.2, CYP3A54P, RP11-468N14.8, RP11-168J5.2, CTD-3216D2.4, RP11-80F22.16, AC005176.1, AP000567.27, RP11-468N14.3, RP11-359P18.5, RP4-668E10.2, RP5-1014O16.9, RP1-91N13.1, RP11-432M8.20,
RP11-144A16.4, NDUFA5P7, IGLV3-31, AC114755.2, CYP3A137P, RP13-359K18.1, RP11-802H3.1, RP5-905H7.4, TIMM9P3, RPS27P18, CTD-2533K21.1, RP11-651H2.1, CTD-2230M5.1, IGHVIII-67-2, RP11-463M14.1, TRBJ2-6, RP5-866L20.2, KRTAP19-10P, RP1-66C13.1, RNF138P2, MTND4LP26, GXYLT1P1, GS1-309P15.3, KRT19P6, RP11-774G5.1,
CH17-184J24.3, CH17-184J24.4, CH17-220P3.1, CH17-220P3.2, CH17-220P3.3, AC087651.2, IGHD2OR15-2A, IGHD2OR15-2B, RP6-166C19.12, RP6-166C19.13, RP6-166C19.15, RP6-166C19.19, RP6-166C19.21, RP11-492L8.1, RP13-324D24.1, RP11-174C7.1, YWHAEP2, RP11-453N3.7, IGHJ1P, RP11-285A15.1, KRTAP19-11P, AL645922.1, CR753845.1, MTATP6P30, RP1-197O17.3,
REREP1Y, RP6-166C19.16, IGLVIV-66-1, CTD-2057D4.2, AC087651.1, XXBAC-BCX105G6.11, PRELID3BP2, DLGAP5P1, RP11-677O4.5, RBMY1F, CH17-184J24.5, XKRY, XKRYP7, RBMY2WP, NMTRS-TGA3-1, RP11-415H23.4, AC096649.1, RPL22P5, AC005042.1, AC006335.10, AC006335.6, AC006366.3, AC006445.1, AC006499.9, AC007274.2,
AC007322.1, AC007322.3, AC007322.5, AC007322.7, AC007742.3, AC007967.2, AC007967.3, AC007967.4, AC008622.1, AC008641.1, AC009491.2, AC009947.2, AC009947.5, AC010086.1, AC010086.5, AC010141.1, AC010141.4, AC010141.6, AC010141.8, AC010154.2, AC011380.1, AC012363.1, AC015818.6, AC016734.1, AC016991.1,
AC018902.1, AC022210.1, AC023274.4, AC026449.1, AC055866.1, AC063956.1, AC063956.2, AC069499.1, AC073130.2, AC091304.1, AC098784.1, AC104581.1, AC105009.1, AL049872.1, AL135842.1, AL138751.1, AL158839.1, AL162426.1, AL356135.1, AP001888.1, ARL2BPP10, BPY2DP, CASKP1, CDY1, CDY10P,
CDY11P, CDY12P, CDY13P, CDY14P, CDY15P, CDY17P, CDY18P, CDY19P, CDY1B, CDY20P, CDY22P, CDY23P, CDY2B, CDY5P, CDY6P, CDY7P, CDY8P, CDY9P, CLUHP2, CT476828.1, CT476828.10, CT476828.12, CT476828.13, CT476828.14, CT476828.15

Transcription factor: TCF21 (transcription factor 21)
